Organism: Mus musculus
Source: Enrichr library MGI Mammalian Phenotype Level 4 2024
Set type: genes associated with a phenotype
Resource: http://www.informatics.jax.org/

Genes (28):
Abcc4 Adcy1 Adcy8 Bambi Cacna1b Calca Cnr1 Drgx Faah Grik1 Hdc Htr3a Kcnip3 Ngf Pirt Pomk Prokr1 Ptger1 Ptgir Ptgs2 Scn9a Tacr1 Tafa4 Trim23 Trpa1
Trpm3 Trpv1 Trpv4

Gene list: Increased Chemical Nociceptive Threshold MP:0008531
